Multipotent Progenitor Cell Stomach Human
Homo sapiens, Enrichr library CellMarker 2024

Set type: marker genes of a cell type
Resource: http://bio-bigdata.hrbmu.edu.cn/CellMarker/

Genes (45):
CASP3, UBE2D1, MTA1, KLHL11, LGSN, POMT2, SGK1, PLK4, DNAL4, PLD1, H2AX, SCARF2, DTX3L, TRAF4, ZNF354C, CENPQ, GPT2, DDX31, SUPT7L, SLX4IP, RPE, UBE2S, SNX7, PITPNM2, ZFAND1,
C2CD2, CRTC1, SLC25A38, PPIH, PWWP2B, TBC1D15, TCIM, ZNF541, LRRC57, NUDT8, PTP4A3, GJC2, ECE1, CDC45, ZNF143, PROM1, MTOR, ZNF571, FAM229A, KIAA1586
